Signature: Lung_Tahir10_7genes
Species: Homo sapiens
Database: GeneSigDB
Description: Table 2. Method 2 (DLDA: diagonal linear discriminant analysis) analysis of SCLC (small cell lung carcinoma) predictor genes Method 1 genes (82%) *Genes from the SCLC discriminant predictor sets (Method 1) were combined and processed by DLDA (Method 2)  with the best sets shown. The percentage of arrays correctly identified is shown for the sets listed  with the fold change in resistant compared with sensitive lines.
Tissue: Lung
Study organism: Human
Platform: affy_U133A_2
Source paper: PMID 20179162, Table2a1

Genes (7):
- FZD2 (frizzled class receptor 2)
- MFGE8 (milk fat globule EGF and factor V/VIII domain containing)
- MME (membrane metalloendopeptidase)
- MTARC1 (mitochondrial amidoxime reducing component 1)
- NOTCH2 (notch receptor 2)
- SLC2A3 (solute carrier family 2 member 3)
- TMBIM1 (transmembrane BAX inhibitor motif containing 1)
